# antigen receptor-mediated signaling pathway

Organism: Sus scrofa
Source: Gene Ontology annotations
Aspect: biological process
Evidence codes: IEA electronic annotation

The series of molecular signals initiated by the cross-linking of an antigen receptor on a B or T cell.

Genes annotated directly (1):
- CD19 (CD19 molecule): involved in, IEA

Further genes annotated to more specific terms (72):
- A0A5G2QDW5
- BAX (BCL2 associated X, apoptosis regulator)
- BLK (BLK proto-oncogene, Src family tyrosine kinase)
- BLNK (B cell linker)
- BMX (BMX non-receptor tyrosine kinase)
- BTK (Bruton tyrosine kinase)
- BTN1A1 (butyrophilin subfamily 1 member A1)
- BTNL2 (butyrophilin like 2)
- BTNL9 (butyrophilin like 9)
- CD247 (CD247 molecule)
- CD276 (CD276 molecule)
- CD28 (CD28 molecule)
- CD3D (CD3 delta subunit of T-cell receptor complex)
- CD3E (CD3 epsilon subunit of T-cell receptor complex)
- CD4 (CD4 molecule)
- CD79A (CD79a molecule)
- CD79B (CD79b molecule)
- CD8A (CD8 subunit alpha)
- CTLA4 (cytotoxic T-lymphocyte associated protein 4)
- DENND1B (DENN domain containing 1B)
- EIF2B2 (eukaryotic translation initiation factor 2B subunit beta)
- EIF2B5 (eukaryotic translation initiation factor 2B subunit epsilon)
- ERMAP (erythroblast membrane associated protein)
- FCHO1 (FCH and mu domain containing endocytic adaptor 1)
- FYB1 (FYN binding protein 1)
- FYB2 (FYN binding protein 2)
- FYN (FYN proto-oncogene, Src family tyrosine kinase)
- GATA3 (GATA binding protein 3)
- HHLA2 (HHLA2 member of B7 family)
- ICOSLG (inducible T cell costimulator ligand)
- ITK (IL2 inducible T cell kinase)
- KDSR (3-ketodihydrosphingosine reductase)
- KLHL6 (kelch like family member 6)
- LAT (linker for activation of T cells)
- LAT2 (linker for activation of T cells family member 2)
- LCK (LCK proto-oncogene, Src family tyrosine kinase)
- LCP2 (lymphocyte cytosolic protein 2)
- LIME1 (Lck interacting transmembrane adaptor 1)
- LOC100512174 (butyrophilin-like protein 1)
- LOC100513868 (butyrophilin-like protein 1)
- MALT1 (MALT1 paracaspase)
- MEF2C (myocyte enhancer factor 2C)
- MNDA (myeloid cell nuclear differentiation antigen)
- MS4A1 (membrane spanning 4-domains A1)
- NFAM1 (NFAT activating protein with ITAM motif 1)
- NFATC2 (nuclear factor of activated T cells 2)
- NFKB1 (nuclear factor kappa B subunit 1)
- NFKBIA (NFKB inhibitor alpha)
- NFKBIZ (NFKB inhibitor zeta)
- PDE4B (phosphodiesterase 4B)
- PLCG2 (phospholipase C gamma 2)
- PRAM1 (PML-RARA regulated adaptor molecule 1)
- PRKD2 (protein kinase D2)
- PTPN22 (protein tyrosine phosphatase non-receptor type 22)
- PTPRC (protein tyrosine phosphatase receptor type C)
- RBCK1 (RANBP2-type and C3HC4-type zinc finger containing 1)
- RC3H1 (ring finger and CCCH-type domains 1)
- RC3H2 (ring finger and CCCH-type domains 2)
- RFTN1 (raftlin, lipid raft linker 1)
- RNF31 (ring finger protein 31)
- SH2B2 (SH2B adaptor protein 2)
- SKAP1 (src kinase associated phosphoprotein 1)
- SPPL3 (signal peptide peptidase like 3)
- SYK (spleen associated tyrosine kinase)
- TEC (tec protein tyrosine kinase)
- THEMIS (thymocyte selection associated)
- THEMIS2 (thymocyte selection associated family member 2)
- TMIGD2 (transmembrane and immunoglobulin domain containing 2)
- TRAF6 (TNF receptor associated factor 6)
- TXK (TXK tyrosine kinase)
- VTCN1 (V-set domain containing T cell activation inhibitor 1)
- WNK1 (WNK lysine deficient protein kinase 1)

Identifier: GO:0050851
Synonyms: antigen receptor-mediated signalling pathway
Parent terms: is a immune response-activating cell surface receptor signaling pathway
Child terms with annotated genes: T cell receptor signaling pathway (51); B cell receptor signaling pathway (30)
